FLUTICASONE FUROATE
Homo sapiens, Probes & Drugs

Targets (6):
- NR3C1 (nuclear receptor subfamily 3 group C member 1): agonist; biochemical pActivity 8.22; cellular pActivity 9.36; drug target
- AR (androgen receptor): biochemical pActivity 6.89
- PTGS1 (prostaglandin-endoperoxide synthase 1): biochemical pActivity 4.78
- CNR1 (cannabinoid receptor 1): biochemical pActivity 4.79
- PGR (progesterone receptor): agonist; biochemical pActivity 7.68
- NR3C2 (nuclear receptor subfamily 3 group C member 2): antagonist; cellular pActivity 6.78
